# rostral body truncation

Organism: Mus musculus (genes given as human orthologs)
Source: Harmonizome dataset MPO Gene-Phenotype Associations
Set type: phenotype
Association: gene-phenotype associations from phenotyping studies of knockout mice
Measurement: association by various assays depending on phenotype

rostral part of body truncated; typically with the caudal portion of the body relatively normal (Mammalian Phenotype Ontology, MP_0012157)

Genes (18):
APC, CNBP, CRIPTO, DKK1, FLRT3, FOXA2, GDF3, HHEX, KMT2B, LDB1, LIAS, NODAL, OTX2, PLPP3, SMAD1, SMAD2, SMAD4, TCF7L1

Link: http://www.informatics.jax.org/searches/Phat.cgi?id=MP:0012157
